SEC13 (Homo sapiens): relations recorded in MSigDB transcription factor motif sets

SEC13 has its expression controlled by ELK1; GABPA; GABPB2; SP1.